Organism: Homo sapiens
Source: Enrichr library Rummagene transcription factors
Set type: gene sets mined from supplementary tables of open-access papers
Resource: https://rummagene.com/

Genes (1473):
FOXN3, MLX, CXCL2, ATP5MGL, PHIP, CIAO2B, POGZ, ITGAX, AHCYL1, MICOS10, SERPINA5, MPEG1, AGO3, BLOC1S1, CAP1, FCHSD2, SELENOW, SOCS3, IFRD1, ZNF728, HCST, CKS2, ARID3A, LGALS3BP, NEK7,
ZSWIM6, WDR74, BIN1, ATP5MK, LDHA, CADM1, EIF3H, MYL12A, GRK2, CEBPD, BANF1, LILRB5, ABI2, ZNF518A, USF2, PIK3R1, CXCL1, NAMPT, LILRB1, MBNL1, ATRX, UPP1, HECTD2, SLCO2B1, PRPS2,
MORC3, NDUFS7, FCGR2A, SCARB2, ATP10D, BUD31, RGCC, ATP5ME, DDX6, SP110, CTSZ, TBC1D9, GADD45B, PHB1, SLC16A3, LRMDA, MNDA, NISCH, PPP3R1, SNX9, ATXN1, SEC31A, ZNF718, GOLGA2, PECAM1,
PLD4, LYZ, LSM12, ZKSCAN1, MACF1, OAS1, NR4A3, RPL26, RPS27, NAIP, VSIG4, CLEC3B, RASA1, ATP5F1A, CD37, IREB2, TSACC, NCOA7, MAFF, S100A4, LILRB2, RPS15A, ZNF292, PGAM4, RPL37AP8,
DST, TUBB4B, SERTAD1, MYL9, PER1, CD22, NOP53, PSMB7, INSL3, TGOLN2, PRPF40A, TMSB4X, CX3CR1, SYNE1, MT-ATP6, DEFB119, TNFRSF14, SOS2, HLA-DOA, DNAJC7, ITPR2, WASHC4, LRPPRC, RPN2, CLIC1,
SUMO1, RPL30, HNRNPCL4, USP24, CSF2RA, SF3B1, PLAUR, SLC27A1, CZIB, INPP5D, DBNDD2, STING1, GGTA1, KCNJ5, AKAP11, TPI1, TRIM56, TIPARP, CCL3L1, ZC3H11A, PTPRC, RPS21, HBD, RPS5, S100A10,
SPTBN1, PLEKHM2, APBB1IP, SELENOT, MTSS1, MEF2C, FMNL3, LTBR, COX7A2P2, PRRC2B, CFL1, RAP2B, MERTK, ZNF451, SIGLEC1, FCGRT, FKBP1C, SQSTM1, TRIOBP, TOR1AIP2, DNAJC13, ATP5PD, GAPDH, RPS7, KLF2,
PIK3AP1, FAM91A1, VPS13D, PREX1, GLRX, GSTA2, GNAI2, LELP1, MKKS, AMFR, CYLD, CLN8, IFI27L2, COL1A2, FCGR3B, YPEL3, SFT2D1, BLTP2, PCGF3, RPS2, C7, TAB2, SPAG9, CCL4L2, CIAO2A,
CALHM6, CMC4, HLA-DQA2, FYB1, REST, PPIB, HMGB4, TAF10, CNOT2, AKNA, RAB13, DMXL2, CNPY2, SELENOF, HECTD1, TCF25, RPLP2, DDIT3, PFN1, GPATCH2L, MARF1, HOOK3, RPL3, RPL36A, H6PD,
YWHAB, RPSA, COLEC12, SPARCL1, SP3, H4C11, BRWD1, IGSF6, TTC3, GPSM3, HSD17B11, AXL, RPS27A, FPR2, INKA1, TMIGD3, PDPK1, COX6A1, TOR1AIP1, PRXL2A, MAFB, DIP2A, PIBF1, CCDC88A, BOD1L1,
CCL4L1, TENT5A, RNASE1, ZBTB7A, EMP3, LRP1, PSMA2, KRTCAP2, F13A1, CD4, CASS4, EPS15, PLEC, GMFG, PLPBP, FCHO2, RPL11, H4C4, OS9, ALPK1, TACC1, MACROH2A1, NUPR2, LPP, PUM2,
R3HDM2, MDM4, CDKN1A, FEZ2, SOD2, TSPAN3, FAM53B, DDT, ACTA2, PPP6R2, SPIDR, RHOBTB3, PARP14, RETREG2, RACK1, KCTD12, PTGDS, PPP1CA, PIKFYVE, CD14, DCN, BUD23, DOP1A, TMEM106B, RPS4X,
TAX1BP3, ST8SIA4, SH2B3, NCOA1, MRFAP1, KIDINS220, CD209, SORBS3, ARID1A, SIRT1, ZBTB4, PLXDC1, KLF7, KCTD20, PLP2, HIKESHI, ARRDC3, EMC6, LAIR1, TENT2, HGF, NCF1B, EMB, TINF2, NIPSNAP2,
BLTP1, TRPM2, CTNNB1, SMAP2, CDK11B, ZNF732, ECPAS, PLPP3, H4C5, RTRAF, ZNF644, PSMC1, PLD3, C3, CSF1R, UBA52, CCL8, UFD1, RPS8, PKIB, NUCB2, APPL1, PLEKHO2, ZNF490, ZNF562,
LGALS2, PER3, YME1L1, EEA1, PPIL3, AKAP13, ALDOA, TMED9, CELF1, TUT4, CAMK1D, RPL5, HSPH1, TSPO, HSP90B2P, PYHIN1, CYFIP1, CLTC, SLC46A3, MGAT1, H4C9, PPP1R15A, SLC31A2, CHPT1, PHC3,
IKZF1, TTYH3, CYCS, MGAT4A, MRPS11, CNN2, FSCN1, SLC4A7, RAB8B, VASH1, CLEC4E, GPCPD1, PEAK1, YWHAH, ARHGAP17, APPL2, TPRKB, CANX, WLS, COA4, TM6SF1, C1R, SPART, PDCD4, JAML,
RPSA2, EIF4A1, MS4A7, BIRC6, PRXL2C, TMEM70, PLAAT3, TGFBR1, SLC35F6, SMARCA1, CD55, BTF3, CYBRD1, NUCKS1, CHMP4B, FRYL, RPL27A, TAGLN2, PRPF8, FCER1G, CAPN7, SELENOS, H4C15, MAP3K1, LRCH4,
NCKAP1L, RNF135, AP2S1, GLIPR2, CLEC4A, MED13L, ENO1, KLF9, HNRNPA1, P2RY13, CRISP2, ATP5F1C, RABEP1, CXCL3, SLF2, RGL1, MGLL, FAM110B, SERPING1, BAZ1B, TLR7, SNRPN, ARHGAP45, TCF7, MT-ND4,
POLR2J, RPLP0P6, MRC1, FATE1, PJA2, SFRP1, DDX60, KCMF1, PTPRJ, MSMO1, KCNQ3, FCGR2B, NDUFC2, NAPA, IFITM1, LRRC58, TCOF1, TUT7, CKLF, NPTN, SKIC3, RPL31, TGFBR2, HIGD2A, SAMD9L,
U2SURP, MAMDC2, RPL34, RPS13, TASOR, SMCP, FBXO22, ITM2A, ITM2C, NABP1, DAB2, ATP5PO, POLD4, ARHGAP18, MT-CO3, DENND11, NUPR1, DOCK10, CTSL, MAP4K4, MRPL38, RPS11, DPYSL2, EIF1AY, RIN2,
EP300, TYMP, WNK1, IVNS1ABP, RPLP1, S100A11, HBA1, PTRHD1, TLR5, ARGLU1, FRMD4A, GNG2, MTHFR, RAD50, SLC25A5, NFIA, MT-ND4L, ACSM5, UQCRB, RPS20, SSH1, NRIP1, HNRNPA1L2, CCNH, ITPRID2,
DNAJA1, TAOK1, LILRA1, PDGFC, XIAP, ANXA1, LONP2, GNAS, CALM2, ZNF561, DDTL, PEPD, ADGRG6, AK6, JUND, XBP1, ATP5PB, RPL22L1, RPS26P11, SRSF10, ZBTB20, CYBC1, ERBIN, TMA7, NCOR2,
DCTN4, COMMD6, AFF1, FMN1, SEL1L, VPS29, HSPB1, COPS9, FPR3, PRRC2A, GSTM3, TNFRSF1B, WDFY3, RELCH, ZDHHC14, PTAFR, TMA7B, CCL4, QPRT, SGK1, IFI44L, TRIM38, EGR3, RPL19, PDGFB,
BRK1, RBM34, SPEN, SUSD6, FCGR2C, STX16, DOCK2, PRKACB, FKBP5, RPL37A, HNRNPH1, CD81, FAM53C, ANXA2, ATM, CDK11A, SYNGR1, PRRC2C, ATP5MC1, SNX29, NAV2, CD68, VPS13C, H4C16, EPB41L2,
UBE2L3, BLTP3B, VCAN, TIMP2, RGS2, DUSP5, GSTA1, PRDX1, ACTR2, DUSP2, SMIM26, PLAGL1, EGLN2, RPL35A, JMJD1C, PFKFB2, C8orf44-SGK3, APOE, NUP160, WASF2, CD59, FMNL2, SLC11A1, CHMP4BP1, CD9,
SPATS2L, MIA3, SUMO2, ATP5MJ, HSPD1, NPC2, VAT1, CTSC, TLR4, C1S, DHX9, SCN1B, KHSRP, CLEC2D, MT-ATP8, ANKRD12, DLK1, FUS, IFIT3, SRGN, LARP1, UBE2L5, IL1R2, FPR1, AHNAK,
POU2F2, CDC26, APLP2, PGAM1, IL10RB, MARCKS, SELENOP, PRDM1, HSPE1, VDAC2, GNB4, SYK, TBL1XR1, SOAT1, SNX10, HOMER3, IGF1, B4GALT1, DYNC1I2, NR4A1, NHP2, DPP7, LSM4, TNP1, ALDH2,
ZNRD2, TFEC, CYP17A1, SQOR, CTNNA1, OST4, CCL18, ATP5MC2, EVI2B, PHACTR1, KDM5A, SLC9A9, SMAD5, N4BP1, RHOB, ASAH1, GAL3ST4, TNFRSF1A, CLEC10A, H3-3A, UQCR11, NCF1C, SERINC3, LNPEP, IER5L,
TLE4, TMC6, MAF, CARMIL1, S100A8, PTMA, GLG1, LARP4B, CD84, RPLP0, MON2, EVI2A, TRIM8, RPS14, MT-CO1, RNASE3, CEP350, MRO, ATP5MC3, CYTIP, PSMB10, RPL15, FUCA1, IFITM3, HRH1,
AKAP17BP, NR1D2, FOSB, SERPINB6, SPARC, PAXX, GAS7, ZNF595, RPL38, YY1, UTRN, FAM20A, ZNF708, ZNF726, MIB1, ITPRIPL2, STAR, TMEM52B, GNPDA1, CLEC12A, TMEM168, TRAPPC11, PALD1, LTBP4, JPT1,
DICER1, H1-10, PRR13, CXCL12, TMSB10, TNRC6B, TMEM176B, ARL6IP4, HYPK, GSAP, TNF, ME1, PIP4P2, RESF1, ZNF266, HSP90AA1, MAP1B, POU2F1, NDUFA11, LYST, ZFP36L1, DNMT3A, ZC3H11B, COLGALT1, USP8,
SLC40A1, IQGAP2, SLC11A2, SMIM30, PSAP, BEX3, GATM, ETV6, P2RX7, PCBP1, SLC15A3, SRSF3, TPCN1, TUBA1A, STUB1, LMNA, RFC1, HNRNPU, ARHGAP21, NFE2L3, IL10RA, CSTA, COL6A2, NIN, TRIM25,
RBM25, MYO5A, SLC2A3, CDC42BPB, RPL7, LYSMD3, RPL10A, AKAP17A, PLXDC2, RMP64, MANBA, NKTR, EIF1AX, EIF4A2, MYOF, NOTCH2, GIGYF2, CPM, PAQR3, NCOA2, PKM, PLXNB2, FBP1, MRE11, LAMTOR2,
RPL9, NOP10, RPS9, LILRA2, SEC16A, LCOR, EIF3M, CCDC170, MSR1, SGMS1, GSTA3, DRAP1, NDUFC2-KCTD14, SLC18B1, GATAD1, PNN, KDM3A, PYCARD, RPS18, GAS6, RPL26L1, PCM1, GYPC, RCSD1, MXD4,
GIGYF1, TSC22D2, NPM1, DHRS3, ATP5MF, HSP90B1, EFR3A, PHACTR2, VCPIP1, MDM2, HERC1, MAT2A, PURA, LRRK1, APRT, CD83, HELZ, CCL2, TUBA1B, IGFBP7, RNH1, CCR2, PRM1, SIK1, RPL14,
ATP1B1, INHA, APOA1, BROX, CHD7, RPS12, GLIPR1, DNPH1, JUN, RPS26, ATP5PF, ALOX5AP, TMEM106A, CMKLR1, RASGEF1B, S100A6, NFIC, IFITM2, CTNND1, RPS15, HNRNPD, SFT2D2, TTC14, LIPA, LST1,
PLK3, H3-5, ATP5MG, TNRC18, TCF4, GOLGB1, USP36, SGK3, ZFHX3, VPS4B, TREM2, RNASEK, ITM2B, SNRPE, METTL26, SELENOH, MAP1LC3B, OGA, TUBA1C, SCAF11, VOPP1, H4C2, KLHL24, TRIR, EGR2,
RPL23A, SNX29P2, RPL13A, SELENOK, DDI2, PRELID1, FBXW11, RPL6, RPS10, RPL17, CLEC7A, SH3BP2, PARP8, SLIRP, HTT, ASH1L, MAVS, TSPAN14, MYL12B, AKAP9, KMT2E, AP2A2, RPS3, RPS6, HUWE1,
BACH1, PLCB2, HIF1A, FOLR3, SRRM2, LAMTOR4, NFKBIA, EGFL7, LAIR2, MIDEAS, AP1S2, HNRNPA1L3, ATP6V0E1, MDN1, H4C3, EIF3L, ZFP36, DOK2, EIF1, PMAIP1, ZRANB2, PAN3, SPIN1, FCGBP, TSPYL6,
RPL18A, FKBP1A, PDPR, YBX3, SAMHD1, ATP6V0A1, SIGLEC24P, RPL39, SMIM29, MT-ND6, MRPL23, STAB1, GAA, PI4K2A, FAM114A1, CD36, TBC1D9B, PRKAG1, FTH1, CYBA, UBC, ATP5F1B, TMEM165, EIF2S3B, S100A9,
KMT2A, STX7, TLE5, CALD1, DOCK4, DGLUCY, RPS23, PELI1, CD46, DSTN, BRD4, NINJ1, HBB, DDX17, CCL3L3, CAPG, CREBRF, APOL6, HIPK1, LILRA4, UBB, HMGB2, IFI30, SEC11A, CCNL1,
SRSF9, ANXA2P2, ARPC1B, CD74, SNURF, ZNF395, CCNT2, SYNE2, EIF3E, KLF4, OTULINL, CHD4, EEF1A1P5, TNFAIP2, RBP1, RBM5, AOAH, WDR82, SORL1, PLEKHO1, ZNF618, JAK1, IL1B, HLA-DQB1, COX4I1,
KDM2A, ACAP2, IER2, SESN3, SCAF8, EIF4A3, SEMA6D, CTSD, SRSF2, LAP3, PPIP5K2, RPS17, IER5, PMP22, SETD7, CHMP1B, DDX18, UBR5, CH25H, ARPC3, MAN1A1, SFMBT2, CREB3L2, TAPBP, CDK13,
SIGLECL1, EIF3A, LCP2, WDFY2, EPHX1, MLXIP, ANKRD10, PRM2, FNBP1, PNRC2, YBX1, ATF4, CREBBP, MEF2A, GATD3, HMGN2, QKI, TSPYL1, TNFAIP3, SUPT4H1, GOLGA3, MCUB, BIRC8, MYADM, PDK4,
MT-CO2, H4C8, MS4A4E, CTDSPL2, RPL32, A2M, RPL12, CREG1, PET100, COX7C, BTG1, NCF1, RPS19, ESD, CREBZF, MIF, MYCBP2, SETX, RBPJ, MARCHF6, FCGR1A, NDUFV2, NAP1L1, PTBP3, CDK5RAP3,
POLR2J3, ATF7IP, HNRNPCL2, PEG3, TLN1, LYVE1, RNF149, RAB4B, KMT2C, SNX6, FGD6, RPL23, FCER1A, CENPX, CRIM1, HLA-DQA1, RO60, SLC7A8, OLFML3, PPDPF, LAPTM5, HIPK3, LAMP2, ST6GAL1, TPP2,
DDX3X, IL6ST, MLLT6, USP7, UBL3, CTSB, CYBB, MBTPS1, TMEM259, CSDE1, USP9X, CFP, HMOX1, MAPK10, SNX3, NBEAL1, BMPR2, GNS, FCGR1BP, ZEB2, NRP1, CST3, PLEKHA2, MRFAP1L1, ACBD6,
GSTA5, CPEB4, DENND4A, JUNB, ZNF106, DIAPH2, RHOC, YTHDF3, SMARCC1, SH3BGRL3, ZNF716, EFCAB14, RPS16, SPRED1, IFI27, PGLS, LUC7L3, H4C14, COX7A2, HNRNPC, RPS29, IL6R, RPL22, CSNK1A1, GRK3,
MRPS28, RPL27, TCF12, RPS24, RPS25, GPNMB, ZNF655, PPP4R3A, SPCS3, TPST2, ATP5F1EP2, AGO4, YIPF4, STK10, ANKRD11, GOLIM4, MLF1, HNRNPCL1, TRIP12, NCOA4, TXNDC16, RNASEH2B, CTSV, CCDC107, PTGER4,
TBC1D4, RAB5IF, MYL6, BCL2A1, CFD, MICOS13, DMAC1, COPA, U2AF1, RPL29, PPP3CA, KAT6A, SIAH1, GASK1B, TRPS1, BPTF, MS4A4A, ANKS1A, TSC22D3, RPL21, RANBP2, RC3H1, MESD, ADAP2, CYP51A1,
RPL4, ARL4A, RIF1, H4C12, RGS1, HNRNPR, SMDT1, PLXND1, MT-CYB, SIPA1, HBA2, EIF2S3, MLEC, LTC4S, TRAPPC1, FNDC3A, LSP1, H1-0, LILRA3, DONSON, RERE, MT-ND5, TTC17, ATP5IF1, CYB5A,
MAP3K2, LSM1, IRAK1, CORO1A, HPF1, MAPK1, RAB14, HIGD2B, TM9SF3, CD99, LY6E, STAT1, KCNAB1, CD93, RIPOR1, GPX1, AP1B1, SAT1, TPP1, GSTK1, DUSP1, CCN5, LGMN, MYDGF, GM2A,
PIK3C2A, IER3, PCNX4, ARMCX6, CSNK2B, ZFYVE16, DNAAF9, AAK1, TM9SF2, GTF2I, EPM2AIP1, PCSK7, ENY2, M6PR, ME2, VIM, FAM120A, TTN, TMEM179B, GPR34, CIITA, RABAC1, MAP1LC3B2, PSMD7, PRR14L,
WWP1, SNRPD2, CCNG2, RYR1, FZD1, IFT20, CCT5, COTL1, SAP30, POLR2J2, ATP5F1D, EEF1D, MAP2K1, RTF1, PDPK2P, RNASE6, MT-ND3, ZNF117, ARPIN, SCO2, RPL13, DUSP6, KIAA0232, PPIA, VPS36,
SLC1A3, DMAC2L, NCK1, RTF2, RPS3A, ADD1, CCL3, HCLS1, ZNF90, OAZ1, RNF144B, EEF1A1, EBI3, UCP2, PRKDC, PHF3, HSP90AA4P, ZMAT1, FOLR2, VAMP8, DELE1, H2AZ1, NIPBL, G3BP2, EIF4E,
ID2, ANKRD17, SRSF7, DNAJB1, PAIP2, TREM1, OGFRL1, HP1BP3, ANKRD44, CD302, SERINC1, RETN, GPR155, STMP1, GNG11, SLC2A14, DYNC1H1, SCAMP2, PRNP, SON, TNRC6A, IFI27L1, OSBPL11, RNF213, MT-ND1,
ZFP36L2, RNASE2, UBE2S, FADS1, ALDH1A1, ATF3, GNPTAB, TNKS2, SRSF8, NDUFAF8, GOLGA4, CFLAR, LILRA6, NR4A2, ITGA6, GPR107, FGL2, ROCK2, RPS28, FAM13A, RNF150, CITED2, ITCH, REX1BD, DDIT4,
HDLBP, RBIS, RPL28, H4C13, ARHGAP4, MYO9B, NR3C1, DIPK2A, ARHGAP5, CREBL2, H4C1, CLU, CRIP1, MRPL53, RPAIN, SWAP70, PPP4C, FCGR3A, PKN2, RPL24, GLS, CLEC5A, DEPTOR, MCRIP1, AFF4,
TRIM14, STAG2, EPB41L3, USP33, NOAZFP, RHEB, SESN1, ITSN1, LPL, UVSSA, PLEK, CARHSP1, LGALS1, AREG, PPP4R3B, HLA-DQB2, ATP5F1E, H4C6, RUFY3, SMARCA2, CD2AP, OLR1, SMARCC2

Gene list: PMC8410861-41467 2021 25544 MOESM32 ESM.xlsx-MCR-MCR Cells - DGE iGCA Testis Vs Adult Testis From GSE112013 And GSE124263 NR3C2
Study: PMC8410861, GSE112013, GSE124263
